# PFAPA syndrome

Organism: Rattus norvegicus
Source: Rat Genome Database disease ontology annotations
Evidence codes: ISO sequence orthology

An autoimmune disease that is characterized by recurrent febrile episodes associated with aphthous stomatitis, pharyngitis and cervical adenitis.

Genes annotated directly (1):
- Nod2 (nucleotide-binding oligomerization domain containing 2): ISO PMID:21914217

Identifier: DOID:0081451
Synonyms: Marshall syndrome with periodic fever; periodic fever and aphthous stomatitis with pharyngitis and cervical adenitis; Periodic fever and aphthous stomatitis with pharyngitis and cervical adenitis syndrome; Periodic fever and aphthous stomatitis with pharyngitis and cervical lymphadenitis syndrome; periodic fever, aphthous stomatitis, pharyngitis and adenitis; periodic fever-aphtous stomatitis-pharyngitis-adenopathy syndrome
Parent terms: is a autoimmune disease; is a Fever; is a Hereditary Autoinflammatory Diseases
